methotrexate transmembrane transporter activity
Gallus gallus, Gene Ontology annotations

Enables the transfer of methotrexate, 4-amino-10-methylformic acid from one side of a membrane to the other. Methotrexate is a folic acid analogue and a potent competitive inhibitor of dihydrofolate reductase.

Identifier: GO:0015350
Parent terms: is a dicarboxylic acid transmembrane transporter activity; is a xenobiotic transmembrane transporter activity
Aspect: molecular function
Evidence codes: IEA electronic annotation; ISS sequence or structural similarity

Genes annotated directly (2):
- SLC19A1 (solute carrier family 19 member 1): enables, IEA
- SLC46A1 (solute carrier family 46 member 1): enables, IEA; ISS
